# ribonucleoprotein complex

Organism: Mus musculus
Source: miEAA, miRPathDB GO Cellular component mature

microRNAs (6):
mmu-miR-1839-5p, mmu-miR-196a-5p, mmu-miR-196b-5p, mmu-miR-222-3p, mmu-miR-3080-3p, mmu-miR-331-5p
